negative regulation of SNARE complex assembly
Rattus norvegicus, Gene Ontology annotations

Any process that decreases the frequency, rate or extent of assembly of the SNARE complex. The SNARE complex is a protein complex involved in membrane fusion; a stable ternary complex consisting of a four-helix bundle, usually formed from one R-SNARE and three Q-SNAREs with an ionic layer sandwiched between hydrophobic layers.

Identifier: GO:0035544
Parent terms: is a negative regulation of protein-containing complex assembly; is a negative regulation of vesicle fusion; is a regulation of SNARE complex assembly
Regulates: negatively regulates SNARE complex assembly
Aspect: biological process
Evidence codes: IDA direct assay; IEA electronic annotation; ISO sequence orthology; ISS sequence or structural similarity; TAS traceable author statement

Genes annotated directly (4):
- Stxbp1 (syntaxin binding protein 1): involved in, TAS PMID:12093152
- Prrt2 (proline-rich transmembrane protein 2): involved in, ISS; ISO
- Ankrd27 (ankyrin repeat domain 27): involved in, IEA; ISO
- Trim9 (tripartite motif-containing 9): involved in, IDA PMID:11524423
